FANCL
Homo sapiens, Harmonizome dataset MSigDB Cancer Gene Co-expression Modules

Fanconi anemia, complementation group L. The Fanconi anemia complementation group (FANC) currently includes FANCA, FANCB, FANCC, FANCD1 (also called BRCA2), FANCD2, FANCE, FANCF, FANCG, FANCI, FANCJ (also called BRIP1), FANCL, FANCM and FANCN (also called PALB2). The previously defined group FANCH is the same as FANCA. Fanconi anemia is a genetically heterogeneous recessive disorder characterized by cytogenetic instability, hypersensitivity to DNA crosslinking agents, increased chromosomal breakage, and defective DNA repair. The members of the Fanconi anemia complementation group do not share sequence similarity; they are related by their assembly into a common nuclear protein complex. This gene encodes the protein for complementation group L. Alternative splicing results in two transcript variants encoding different isoforms. [provided by RefSeq, Jul 2008] (NCBI Entrez Gene Database, 55120)

Link: http://www.broadinstitute.org/gsea/msigdb/cards/GCM_FANCL
Set type: co-expressed gene
Association: gene-gene associations by co-expression of genes across collections of microarray samples
Measurement: gene expression by microarray or RNA-seq

Genes (24):
ANKRD17 C2CD3 CCDC82 CHTOP CRNKL1 DMTF1 ELP1 EPC2 FANCL KHDC4 LARS1 LUC7L3 NAA25 NAA30 NAB1 NCOA5 PATZ1 REPIN1 SS18L1 USP37 ZFP14 ZMYM2 ZNF512 ZNF655
